Organism: Mus musculus
Source: ChIP-Atlas target genes
Method: ChIP-seq peaks within 5 kb of the transcription start site, averaged over public experiments; at most 1,000 genes are listed

Genes ranked by mean peak score (67):
- Cldn34d (claudin 34D)
- Brox (BRO1 domain and CAAX motif containing)
- Aida (axin interactor, dorsalization associated)
- Kpna1 (karyopherin subunit alpha 1)
- Il31ra (interleukin 31 receptor A)
- Tcstv3 (2 cell stage variable group member 3)
- Or6c213 (olfactory receptor family 6 subfamily C member 213)
- Abhd6 (abhydrolase domain containing 6)
- Duxf4 (double homeobox family member 4)
- Oasl1 (2'-5' oligoadenylate synthetase-like 1)
- Vmn2r102 (vomeronasal 2, receptor 102)
- Csf2ra (colony stimulating factor 2 receptor, alpha, low-affinity (granulocyte-macrophage))
- Wwox (WW domain-containing oxidoreductase)
- Dchs2 (dachsous cadherin related 2)
- Sspn (sarcospan)
- Esr1 (estrogen receptor 1 (alpha))
- Asmt (acetylserotonin O-methyltransferase)
- Tmem125 (transmembrane protein 125)
- Zfp143 (zinc finger protein 143)
- Dux (double homeobox)
- Sp110 (Sp110 nuclear body protein)
- Crebzf (CREB/ATF bZIP transcription factor)
- Zfp598 (zinc finger protein 598)
- Tent5c (terminal nucleotidyltransferase 5C)
- Sfi1 (Sfi1 homolog, spindle assembly associated (yeast))
- Fam227b (family with sequence similarity 227, member B)
- Dtwd1 (DTW domain containing 1)
- Lypd11 (Ly6/PLAUR domain containing 11)
- Ifna13 (interferon alpha 13)
- Potefam3b (POTE ankyrin domain family member 3B)
- Potefam3e (POTE ankyrin domain family member 3E)
- Copz1 (coatomer protein complex, subunit zeta 1)
- Eif4enif1 (eukaryotic translation initiation factor 4E nuclear import factor 1)
- Cdh12 (cadherin 12)
- Taar7a (trace amine-associated receptor 7A)
- Taar6 (trace amine-associated receptor 6)
- Sp140l1 (Sp140 nuclear body protein like 1)
- Zfp600 (zinc finger protein 600)
- Sp140 (Sp140 nuclear body protein)
- Elobl (elongin B-like)
- Coil (coilin)
- Rasip1 (Ras interacting protein 1)
- Izumo1 (izumo sperm-egg fusion 1)
- Gcgr (glucagon receptor)
- Spata31e2 (spermatogenesis associated 31 subfamily E member 2)
- Zfp991 (zinc finger protein 991)
- Rps29 (ribosomal protein S29)
- Prkdc (protein kinase, DNA activated, catalytic polypeptide)
- Cbr3 (carbonyl reductase 3)
- Malt1 (MALT1 paracaspase)
- S100a6 (S100 calcium binding protein A6 (calcyclin))
- Or8s2 (olfactory receptor family 8 subfamily S member 2)
- Nemf (nuclear export mediator factor)
- Potefam3a (POTE ankyrin domain family member 3A)
- Trim50 (tripartite motif-containing 50)
- Scn8a (sodium channel, voltage-gated, type VIII, alpha)
- Sbno2 (strawberry notch 2)
- Zfp263 (zinc finger protein 263)
- Cdrt4 (CMT1A duplicated region transcript 4)
- Stap2 (signal transducing adaptor family member 2)
- Mpnd (MPN domain containing)
- Erdr1x (erythroid differentiation regulator 1 x)
- Asic1 (acid-sensing ion channel 1)
- Dcaf5 (DDB1 and CUL4 associated factor 5)
- Or51f1e (olfactory receptor family 51 subfamily F member 1E)
- Gm7827 (predicted gene 7827)
- Gm8126 (predicted gene 8126)

Factor: Baz1a (bromodomain adjacent to zinc finger domain 1A)
